Organism: Mus musculus
Source: miEAA, GO Annotations indirect mature

microRNAs (17):
mmu-miR-466d-5p, mmu-miR-466e-5p, mmu-miR-466k, mmu-miR-669d-5p, mmu-miR-466i-5p, mmu-miR-466l-5p, mmu-miR-362-3p, mmu-miR-511-3p, mmu-miR-466p-5p, mmu-miR-466a-5p, mmu-miR-1198-5p, mmu-miR-466i-3p, mmu-miR-297c-5p, mmu-miR-297b-5p, mmu-miR-329-3p, mmu-miR-297a-5p, mmu-miR-1187

microRNA set: apelin receptor activity (GO:0060182)
